GGA2 (Saccharomyces cerevisiae): relations recorded in curated interaction databases

GGA2 interacts with ARF1 (BioGRID) [PMID 11124697, 12221117]; ARF2 (BioGRID) [PMID 11124697, 12221117]; ARL1 (IntAct) [PMID 18418388]; CHC1 (IntAct/BioGRID) [PMID 11408593, 11689690, 11805826, 16429126, 22457357]; FAS1 (IntAct) [PMID 16429126]; GCN1 (IntAct/BioGRID) [PMID 11805826, 16429126]; MON2 (IntAct/BioGRID) [PMID 18418388]; NOP53 (BioGRID) [PMID 22875988]; SSA1 (IntAct/BioGRID) [PMID 16429126, 19536198, 22940862]; SSA2 (IntAct) [PMID 19536198]; TAF5 (IntAct/BioGRID) [PMID 21734642]; TAF9 (IntAct/BioGRID) [PMID 21734642].